# negative regulation of delayed rectifier potassium channel activity

Organism: Homo sapiens
Source: Gene Ontology annotations
Aspect: biological process
Evidence codes: IDA direct assay; ISS sequence or structural similarity

Any process that stops, prevents or reduces the frequency, rate or extent of delayed rectifier potassium channel activity.

Genes annotated directly (6):
- ANK3 (ankyrin 3): involved in, ISS
- KCNE1 (potassium voltage-gated channel subfamily E regulatory subunit 1): involved in, IDA PMID:19219384
- KCNE2 (potassium voltage-gated channel subfamily E regulatory subunit 2): involved in, IDA PMID:19219384
- KCNE3 (potassium voltage-gated channel subfamily E regulatory subunit 3): involved in, IDA PMID:12954870
- KCNQ1 (potassium voltage-gated channel subfamily Q member 1): involved in, IDA PMID:9305853
- KCNRG (potassium channel regulator): involved in, IDA PMID:19968958

Identifier: GO:1902260
Synonyms: down regulation of delayed rectifier potassium channel activity; down-regulation of delayed rectifier potassium channel activity; downregulation of delayed rectifier potassium channel activity
Parent terms: is a regulation of delayed rectifier potassium channel activity; is a negative regulation of voltage-gated potassium channel activity
